positive regulation of telomere maintenance in response to DNA damage
Sus scrofa, Gene Ontology annotations

Any process that activates or increases the frequency, rate or extent of telomere maintenance in response to DNA damage.

Identifier: GO:1904507
Synonyms: positive regulation of DNA damage response, telomere maintenance; up regulation of DNA damage response, telomere maintenance; up regulation of telomere maintenance in response to DNA damage; up-regulation of DNA damage response, telomere maintenance; up-regulation of telomere maintenance in response to DNA damage; upregulation of DNA damage response, telomere maintenance
Parent terms: is a positive regulation of telomere maintenance; is a positive regulation of response to stimulus; is a regulation of telomere maintenance in response to DNA damage
Regulates: positively regulates telomere maintenance in response to DNA damage
Aspect: biological process
Evidence codes: IEA electronic annotation

Genes annotated directly: involved in, IEA (6):
ACTL6A INO80 INO80C INO80D NFRKB TFPT
